# sequence-specific mRNA binding

Organism: Schizosaccharomyces pombe
Source: Gene Ontology annotations
Aspect: molecular function
Evidence codes: EXP inferred from experiment; IBA biological aspect of ancestor

Binding to messenger RNA (mRNA) of a specific nucleotide composition or a specific sequence motif.

Genes annotated directly (1):
- erf1 (cytoplasmic translation release factor class I eRF1): enables, EXP PMID:19417105; IBA

Identifier: GO:1990825
Parent terms: is a mRNA binding
